Regulator: BHLHA15 (basic helix-loop-helix family member a15)
Organism: Homo sapiens
Source: RegNetwork

Targets (3):
- BHLHA15 (basic helix-loop-helix family member a15)
- MYOD1 (myogenic differentiation 1)
- TCF3 (transcription factor 3)
